microRNA set: sodium ion transport (GO:0006814)
Species: Rattus norvegicus
Database: miEAA, GO Annotations indirect mature

microRNAs (2):
- rno-miR-1-3p
- rno-miR-7a-5p
